Set: trans-golgi network transport vesicle
Species: Homo sapiens
Database: Harmonizome dataset GO Cellular Component Annotations 2015
Description: A vesicle that mediates transport between the trans-Golgi network and other parts of the cell. (Gene Ontology, GO_0030140)
Link: http://amigo.geneontology.org/amigo/term/GO:0030140
Set type: cellular component

Genes (14):
RAB14 RAB8B FURIN SORT1 RAB27B STEAP2 TMED10 RAB8A GOPC TMED9 ATP7A SLC2A4 IGF2R SPG21
